Organism: Homo sapiens
Source: Enrichr library Orphanet Augmented 2021
Set type: genes associated with a disease
Resource: http://www.orphadata.org/

Genes (101):
C6 SLC2A2 C8A CFHR2 CFHR5 PON1 ALB ABCG8 SLC22A10 CYP4A11 HPX FGA SERPINA7 PRODH2 HAO2 LBP GDF2 SLCO1B1 AMBP ITIH1 CYP2E1 AKR1C6P UROC1 HRG F9
APOA5 GYS2 FGB PLGLA SERPINA11 UGT2B27P UGT1A9 INHBC HABP2 CRP CYP8B1 APCS RTP3 CPB2 SLC22A7 FETUB FGL1 SMUG1P1 HPR SLC25A47 CYP2C19 UGT1A4 AHSG AGXT AKR1C4
AGXT2 OR10J6P C3P1 DPYS CPN1 PLA2G12B SERPINC1 FCN2 MBL2 KNG1 FYTTD1P1 ACOT12 SERPINA4 ANGPTL3 BAAT MTND4P20 HAO1 OTC APOC4 FGG ADH1A UGT2B10 APOH DAO BHMT
CYP2A6 GBP7 APOA2 CFHR4 SLC17A1 AFM CYP3A4 OIT3 CCND2P1 C8B GC PLG UGT2B4 CYP2C8 SAA4 C9 F13B SLC17A2 LPA F2 TAT F11 TRMT112P4 CFHR1 ACNATP
APOC3

Set: Severe hemophilia B ORPHA:169793
